decreased cilium motility in left-right organizer
Xenopus tropicalis, Xenbase phenotype annotations

decreased cilium movement in left-right organizer.

Identifier: XPO:0141976

Genes whose perturbation gives this phenotype (1):
- cfap45 (cilia and flagella associated protein 45): morpholino injection PMID:37172641; CRISPR PMID:37172641
